MCD1 (kleisin alpha)
Saccharomyces cerevisiae, ChIP-Atlas target genes

Method: ChIP-seq peaks within 1 kb of the transcription start site, averaged over public experiments; at most 1,000 genes are listed

Genes ranked by mean peak score (1000):
CHO1, RPS6B, RPS6A, GLR1, DLT1, CUS2, SDH2, ATG10, YGL194C-A, HOS2, UBA2, GZF3, CCT7, IOC4, YJR124C, RPS5, RPL35A, RPL33B, BGL2, YNR064C, TNA1, SAH1, MXR1, HOG1, RSA3,
CCC1, ATG8, CCA1, HAP2, ARP2, RPL17A, YGL176C, ZRT2, PDR16, CSL4, NUC1, RPL2B, ELO3, PRE8, PAB1, CDC33, ARG8, ERG25, MAL31, URA5, SEC65, SAR1, PML39, ZWF1, YJL047C-A,
UBX6, SMI1, DIE2, MCM2, VTS1, PDE2, RNT1, DFG5, TOM6, IRC23, DBP5, SNI445, RPS11B, COG5, HLJ1, YGR127W, THR4, CTR86, HFD1, RPL35B, TED1, SBA1, PRR1, TAL1, RPS11A,
NSI1, BUD8, XPT1, YPT35, TRR2, GGA2, CDC12, ALG2, RVB1, YNL184C, MRPL19, SMD2, DBP9, TIF5, SAL1, END3, YBL036C, MAD3, CCT3, TOD6, RPL33A, SNZ1, SNO1, MTG1, CYB5,
SMA1, RSM28, ERG10, TOM5, SPN1, RPS23B, ATR1, ADE2, AIM2, FBA1, BLI1, MIC60, HEL1, MAD2, BET4, MRPL31, HSK3, CTK1, CSH1, CMC1, TAM41, STP2, ERG11, PET20, YMD8,
YKE2, PBA1, NOP56, GPI11, COQ9, HRT3, GRC3, YBR062C, TRM7, VMA3, SNU13, SRT1, HXK2, VMA21, SRB5, RRP14, RPS3, MRPL22, MDH2, MDH1, HOT13, VRG4, SDT1, COG1, RPS30B,
FYV12, NOT5, LTP1, IDH2, CST26, ARG2, RPP1A, RPL13A, TRX3, HOC1, CDC11, AHC2, RPL19A, UBX4, SSF2, PIB1, FAA4, YHR078W, SLX1, MCX1, TCD2, GPX1, TMA17, RRP42, YGR174W-A,
RBG2, CBP4, RPL37B, PLM2, YOR342C, RBL2, PNT1, RRB1, ATP20, HIP1, MTW1, FUN19, MSO1, LYS9, CRF1, SFA1, ADH6, ADH5, ADH4, ADH3, ADH1, YAE1, RFC4, RFC2, LIA1,
HAM1, AIR2, YOS1, RPS24A, YER138W-A, TRS33, TIM17, RSM18, JHD1, HOM3, SWS2, EOS1, YJR015W, SHS1, PSD1, RSM22, RPS27A, HOM6, MUD1, CBP6, HPM1, COX5B, CDC37, URA1, SMF3,
RSC58, OST3, NEW1, ALG5, NPC2, MRP10, FAD1, UBC1, SEC14, RAD6, PEX13, HCR1, GEP7, CTF18, ERG5, BUD22, UTR4, UBC6, RAD23, CYC7, TPM2, REV7, RPL22B, MOB2, FRS2,
TOM7, SFH1, RPL16B, LAT1, RPS1B, MFT1, HYM1, DMA1, COX23, MIG1, YHC3, BIT61, RPL13B, BBC1, ARO8, TOM40, INP1, SAF1, NBP2, CWC15, RSA1, PRM3, KGD4, YHR214W, YHR213W-B,
YHR213W-A, YHR213W, YAR066W, YAR064W, PRE4, EMC6, APM1, AAN1, IMP2, GGA1, SLS1, MCA1, LIP5, AIM46, AIM18, SEM1, LDB17, LCL3, GUP1, CDC40, QDR2, QDR1, POG1, CLC1, MSL5,
CLF1, SDH5, NBA1, EHT1, ECM31, SAW1, PSA1, CYT1, YMC1, YKR070W, DRE2, BRR1, ARO7, RIT1, RAS2, OCA1, MIC27, SLP1, ISN1, RPL4A, EDS1, STE2, RPS2, RNH1, RNA1,
MRPL9, YTM1, MRPL38, COS8, PAC1, RRF1, TPI1, TFB6, MEK1, DUN1, YLR363W-A, YDL114W, SUP45, NMD4, IWR1, PPE1, CTL1, YOL107W, MRH1, INO4, GCN4, REC104, LIN1, DDE1, YFL068W,
YER190C-B, INM1, SEC53, FMP32, HPC2, CHP1, NDT80, MMT2, HGH1, EPT1, GWT1, VMA16, OCA6, DOS2, YMR321C, SAM4, PBI1, NPT1, YIL055C, MRPS28, YMR187C, MRPS17, SCW11, RPL30, CGR1,
PCL2, NOP2, ARP4, IMG2, CPR4, RPS23A, NUP57, ATG22, TPK2, MMS4, FES1, AFT2, TVP23, SRP101, RRP8, YGR146C-A, PNP1, ECL1, CLB4, ATG38, RRN11, FTH1, YOL014W, YGR035W-A, YGR035C,
RPL26B, POA1, YLR419W, VPS36, CDC73, TIF35, RPN9, RAD18, MET17, BNA7, YCT1, HST2, YOX1, TSA1, RPS18B, MRS4, SPC3, RTT105, PER33, IMA4, IMA3, TVP38, OMA1, HEM3, SBH1,
AIM10, YJL132W, CST9, COX8, AIM23, RGD1, RTC3, RPF1, GAR1, YPR172W, VPS4, YLR345W, PFY1, GCY1, HTS1, CFF1, CPR3, BET5, PRS4, RPL17B, IMD2, TAF3, RET3, YEH2, THI80,
PSR2, IRC25, YOR289W, NPR2, THI6, CBP3, CMP2, CKA2, CKA1, THG1, RSC9, ERG13, STE50, RRP7, MXR2, RPL31B, DUS4, YMR114C, YHR054C, MGR3, CUP1-2, CUP1-1, CIC1, PAM17, YDJ1,
PFA3, AQR1, SPC29, RNY1, MED4, YPR158C-C, YPL257W-A, YOL103W-A, YML040W, YLR256W-A, YLR227W-A, YLR157C-A, YJR026W, YGR038C-A, YGR027W-A, YER137C-A, YDR365W-B, YDR365W-A, YDR261C-D, YDR261C-C, SPT15, SCC4, PEA2, CUP9, CBC2,
TAP42, FAR8, SSP2, RPS27B, SPI1, CTH1, MRPL15, LIP1, DYN3, ISC10, DMC1, YSA1, SUS1, ALG1, PHA2, PFS2, SPS19, SPS18, RTT106, RIO2, MTR3, PEX32, CCL1, YJU3, MBR1,
CLB5, UBX3, SRP14, SKG1, POL32, GAS3, ALG8, YPL068C, BTS1, URA3, TIM9, MIM2, ERG27, APC9, FIP1, SYN8, SAS4, NTG1, RMT2, ABZ2, RPS26B, HXT9, CCE1, YHB1, SPG1,
SIT1, MIC26, AVT2, SMM1, TDH2, SUI2, RKM2, QCR8, MHO1, FPS1, CBS2, CAB5, YKL106C-A, AAT1, PEX15, NTG2, NGL1, YOR097C, YKU70, RPS7A, YER137C, SMF1, MSI1, HRP1, RPL25,
RPL23A, ARA1, GFD1, COX7, YDR262W, DIN7, RPS29A, INO2, DCS1, YLR152C, STM1, PCD1, SUA5, HUR1, YDR249C, YDR248C, SET5, NAM9, PRP4, BET2, SHO1, RPL23B, SOF1, PSR1, YDR042C,
RSM10, PRE2, VAR1, BIM1, ARG7, TMA23, PRP24, PPA2, SEC12, MPP6, MAG1, DDI1, IST1, HED1, DAD1, LYS12, YFS1, SRL4, BOP3, RRN7, PET130, APS3, RBP95, YOR192C-C, TSR4,
TCA17, PAU9, PAU2, MRPL7, FMN1, TAF6, YLR264C-A, RPS28B, RPL40A, NEJ1, MRS2, GIS2, SRL1, CMK1, SUT2, YPL264C, ERG8, UIP4, SHM2, SHM1, PAU19, MF(ALPHA)1, UIP5, SHB17, SKN1,
BTN2, TOM22, CPT1, TIM11, TAF14, MUS81, MRPL39, MRPL35, UTP7, SER3, YBR137W, VPS501, RPL41A, LYS1, GPI12, YNL143C, YGR273C, VBA1, MEP2, EFG1, AAH1, YOL029C, YAP7, HIS5, GAS5,
RUB1, MTQ2, POL4, FPR2, PAU16, KTI12, YOR019W, APA1, YPR147C, YPR145C-A, ASN1, SEC59, SDH8, REI1, NSA1, MRPL37, PZF1, YBR287W, SPP2, GPM3, APM3, COS5, ALD4, YPR137C-B, YPR137C-A,
YPL257W-B, YNL054W-A, YLR157C-B, YJR028W, YJR027W, YER138C, YAR010C, SCL1, PAA1, MPO1, ERG4, COM2, MUM2, NFS1, LEU2, FUR1, ARP1, PFD1, ATP12, PCL6, FCY21, YML131W, YOR338W, YNR077C, YNR075C-A,
UBC11, PAU6, PAU18, AGP2, TMA20, SAM50, PAC2, TVP15, RFM1, PAU17, MST1, MIA40, HEM4, YOR032W-A, HMS1, PAU12, SEN54, SDH9, DCW1, ANR2, TFC8, RRP43, RBK1, SUB2, RPS16B,
YBR096W, RXT2, MPC1, KXD1, DBP3, PIN3, NCA2, SEC28, GOR1, ORC5, LTO1, ATX1, GBP2, YPR158W-B, YPR158W-A, YOR142W-A, YMR051C, YML045W-A, YML045W, YGR161C-C, YER159C-A, YDR316W-B, YDR316W-A, YDR098C-A, YBR012W-A,
ISA2, HOS1, COX26, CIS3, SCS22, RPL32, MAP2, YFL040W, PYK2, YPR108W-A, RPC40, YGR122W, YPR159C-A, YLF2, RPS20, PHS1, OTU2, GPH1, URA10, PSY4, URK1, SOL3, MPC2, SPO22, HOP1,
YER121W, TRM5, SCS2, RRP4, OST4, DYS1, YRF1-7, YRF1-6, YRF1-3, YPR202W, YOR394C-A, RRP45, PHM6, PAU22, PAU21, VPS74, CTS2, TGS1, SEC17, PRM4, MOH1, YIL089W, AVT7, SUL1, SUA7,
SRP54, ASA1, HIT1, IMD3, CNA1, YCR108C, YML018C, OST6, ERF2, CDD1, RPC17, RRT2, ISW1, ENP1, ATG23, APT2, YML054C-A, YML053C, TPC1, RRP46, RPC31, PES4, INN1, GIM3, CYB2,
YIR042C, PAU15, YDR182W-A, PLP1, NDL1, CQD2, ATC1, RPL21B, MER1, ATP4, LST7, DSE4, UBC7, UBC13, MSS1, MAC1, RRG7, MCH5, GRX5, FAR1, BIL1, RSB1, ETT1, ELO2, YOP1,
ESA1, DGA1, DAD2, YRO2, YFR057W, VAM10, MRPL6, MRPL4, LSM3, IMP3, ADE16, YGR117C, SCW10, YPL060C-A, YJL114W, YJL113W, YHL009W-B, YHL009W-A, PGA1, NSG2, IGO1, CUZ1, UFE1, CDC21, YDR003W-A,
RAD57, MAF1, YLR227W-B, YGR038C-B, ECM23, CPS1, RPL14A, BYE1, MIX23, PBN1, SRB7, VPR1, RRD1, YGR204C-A, TDA10, SER2, MVB12, CIR1, RCL1, MDM12, CSI2, COQ10, PEX18, THI4, SSK22,
SOL2, RIM2, MED8, FUB1, ERS1, EMC5, AIM4, YBR013C, TOS3, RPN8, PEX29, DIG2, SIL1, OPI10, SOL1, QCR7, HLR1, ARC35, CLB6, ZIM17, YHL017W, SWD2, STB1, RIB5, YOR192C-B,
YLR410W-B, YLR410W-A, YGR161W-B, YGR161W-A, YFL002W-B, YFL002W-A, YDR261W-A, YDR210W-B, YDR034C-D, YCL020W, YCL019W, MSH4, YOR161C-C, PNS1, GSR1, RTN1, PCK1, JNM1, HER2, UTP20, GPM2, GPD1, KEG1, ERJ5, NIP100,
MRPL40, GRX3, YPR196W, YJR142W, SSU72, PMP3, PGU1, MRP51, IDI1, DBP1, DAL5, TLD1, YGR016W, ARG3, TIR4, TIR2, RPS4B, IRC6, MRI1, TRM82, TIR3, EST3, DOT5, VBA5, VBA3
